Organism: Pseudomonas aeruginosa PAO1
Source: Gene Ontology annotations
Aspect: biological process
Evidence codes: IEA electronic annotation

Genes annotated directly (2):
- PA5078: involved in, IEA
- mdoH (glucosyltransferase MdoH): involved in, IEA

Further genes annotated to more specific terms (4):
glgB, ndvB, PA2151, PA2165

GO term: glucan biosynthetic process
The chemical reactions and pathways resulting in the formation of glucans, polysaccharides consisting only of glucose residues.
Identifier: GO:0009250
Synonyms: glucan anabolism; glucan biosynthesis; glucan formation; glucan synthesis
Parent terms: is a polysaccharide biosynthetic process; is a glucan metabolic process
Child terms with annotated genes: glycogen biosynthetic process (2); alpha-glucan biosynthetic process (1); beta-glucan biosynthetic process (3); osmoregulated periplasmic glucan biosynthetic process (1)
